GO term: acyl-CoA dehydrogenase activity
Species: Sus scrofa
Database: Gene Ontology annotations
Description: Catalysis of the reaction: a 2,3-saturated acyl-CoA + H+ oxidized [electron-transfer flavoprotein] = a (2E)-enoyl-CoA + reduced [electron-transfer flavoprotein].
Identifier: GO:0003995
Synonyms: acyl CoA dehydrogenase activity; acyl coenzyme A dehydrogenase activity; acyl-CoA reductase activity
Parent terms: is a oxidoreductase activity, acting on the CH-CH group of donors, with a flavin as acceptor
Child terms with annotated genes: glutaryl-CoA dehydrogenase activity (1); long-chain fatty acyl-CoA dehydrogenase activity (5); short-chain fatty acyl-CoA dehydrogenase activity (5); very-long-chain fatty acyl-CoA dehydrogenase activity (4); medium-chain fatty acyl-CoA dehydrogenase activity (5)
Aspect: molecular function
Evidence codes: IBA biological aspect of ancestor; IEA electronic annotation; ISS sequence or structural similarity

Genes annotated directly (6):
- ACAD10 (acyl-CoA dehydrogenase family member 10): enables, IBA; IEA
- ACAD11 (acyl-CoA dehydrogenase family member 11): enables, IBA; IEA
- ACAD9 (acyl-CoA dehydrogenase family member 9): enables, IEA; IBA
- ACADM (acyl-CoA dehydrogenase medium chain): enables, IEA; ISS
- ACADS (acyl-CoA dehydrogenase short chain): enables, IEA; ISS
- ACADSB (acyl-CoA dehydrogenase short/branched chain): enables, IEA; IBA

Genes annotated directly: enables, IEA (5):
ACAD8, ACADL, ACADVL, GCDH, IVD
